Organism: Gallus gallus
Source: Gene Ontology annotations
Aspect: molecular function
Evidence codes: IBA biological aspect of ancestor; IEA electronic annotation; ISS sequence or structural similarity

Genes annotated directly (7):
- CNOT1 (CCR4-NOT transcription complex subunit 1): contributes to, IEA
- CNOT7 (CCR4-NOT transcription complex subunit 7): enables, IEA; ISS; IBA
- CNOT8 (CCR4-NOT transcription complex subunit 8): enables, IEA; IBA
- NOCT (nocturnin): enables, IEA; IBA
- PAN2: contributes to, IBA | enables, IEA; ISS
- PAN3: contributes to, IEA
- PDE12 (phosphodiesterase 12): enables, IBA; IEA

Genes annotated directly: enables, IEA (5):
CNOT6, CNOT6L, PARN, PNLDC1, TOE1

GO term: poly(A)-specific ribonuclease activity
Catalysis of the exonucleolytic cleavage of poly(A) to 5'-AMP.
Identifier: GO:0004535
Synonyms: poly(A)-specific RNase activity
Parent terms: is a 3'-5'-RNA exonuclease activity
